Organism: Homo sapiens
Source: Biocyc, Enrichment Map gene sets

Genes (5):
- FPGS (folylpolyglutamate synthase)
- SHMT2 (serine hydroxymethyltransferase 2)
- MTHFD1L (methylenetetrahydrofolate dehydrogenase (NADP+ dependent) 1 like)
- SHMT1 (serine hydroxymethyltransferase 1)
- MTHFD1 (methylenetetrahydrofolate dehydrogenase, cyclohydrolase and formyltetrahydrofolate synthetase 1)

Pathway: folate polyglutamylation
Identifier: PWY-2161
